Organism: Homo sapiens
Source: Enrichr library HuBMAP ASCTplusB augmented 2022
Set type: marker genes of a cell type
Resource: https://hubmapconsortium.github.io/ccf-asct-reporter/

Genes (101):
- CLDN16 (claudin 16)
- TSPAN1 (tetraspanin 1)
- KL (klotho)
- MT1E (metallothionein 1E)
- TM4SF1 (transmembrane 4 L six family member 1)
- SLC17A1 (solute carrier family 17 member 1)
- NR1H4 (nuclear receptor subfamily 1 group H member 4)
- IFI44 (interferon induced protein 44)
- UGT1A6 (UDP glucuronosyltransferase family 1 member A6)
- CFH (complement factor H)
- HKDC1 (hexokinase domain containing 1)
- SLC17A3 (solute carrier family 17 member 3)
- SOD3 (superoxide dismutase 3)
- VEPH1 (ventricular zone expressed PH domain containing 1)
- ARSD (arylsulfatase D)
- AMBP (alpha-1-microglobulin/bikunin precursor)
- NNMT (nicotinamide N-methyltransferase)
- AP1M2 (adaptor related protein complex 1 subunit mu 2)
- ATP6V0A4 (ATPase H+ transporting V0 subunit a4)
- SNRPN (small nuclear ribonucleoprotein polypeptide N)
- STK32B (serine/threonine kinase 32B)
- CDH6 (cadherin 6)
- CRYAB (crystallin alpha B)
- LAD1 (ladinin 1)
- TNS1 (tensin 1)
- VCAM1 (vascular cell adhesion molecule 1)
- CD74 (CD74 molecule)
- HGD (homogentisate 1,2-dioxygenase)
- TCN2 (transcobalamin 2)
- CDH16 (cadherin 16)
- SPP1 (secreted phosphoprotein 1)
- BHMT2 (betaine--homocysteine S-methyltransferase 2)
- SEMA5A (semaphorin 5A)
- MMP7 (matrix metallopeptidase 7)
- SLC22A2 (solute carrier family 22 member 2)
- TMEM139 (transmembrane protein 139)
- FGF1 (fibroblast growth factor 1)
- CPQ (carboxypeptidase Q)
- CAVIN2 (caveolae associated protein 2)
- PLAAT4 (phospholipase A and acyltransferase 4)
- RIN2 (Ras and Rab interactor 2)
- TNFSF10 (TNF superfamily member 10)
- ADIRF (adipogenesis regulatory factor)
- ZFP3 (ZFP3 zinc finger protein)
- PDZK1 (PDZ domain containing 1)
- AQP1 (aquaporin 1 (Colton blood group))
- TINAGL1 (tubulointerstitial nephritis antigen like 1)
- TCEA3 (transcription elongation factor A3)
- PDZK1IP1 (PDZK1 interacting protein 1)
- RARRES2 (retinoic acid receptor responder 2)
- AKR1C3 (aldo-keto reductase family 1 member C3)
- HNF1B (HNF1 homeobox B)
- TNFRSF11B (TNF receptor superfamily member 11b)
- SPNS3 (SPNS lysolipid transporter 3, sphingosine-1-phosphate (putative))
- SLC3A1 (solute carrier family 3 member 1)
- RAB17 (RAB17, member RAS oncogene family)
- DNAAF11 (dynein axonemal assembly factor 11)
- MGLL (monoglyceride lipase)
- ACSM5 (acyl-CoA synthetase medium chain family member 5)
- DEFB1 (defensin beta 1)
- ALDH1A1 (aldehyde dehydrogenase 1 family member A1)
- ME3 (malic enzyme 3)
- KCNJ16 (potassium inwardly rectifying channel subfamily J member 16)
- HNMT (histamine N-methyltransferase)
- ELF3 (E74 like ETS transcription factor 3)
- UGT2B7 (UDP glucuronosyltransferase family 2 member B7)
- CX3CL1 (C-X3-C motif chemokine ligand 1)
- SERPINA1 (serpin family A member 1)
- ITGB6 (integrin subunit beta 6)
- KCNJ15 (potassium inwardly rectifying channel subfamily J member 15)
- PSMB8 (proteasome 20S subunit beta 8)
- TINAG (tubulointerstitial nephritis antigen)
- AGT (angiotensinogen)
- S100A16 (S100 calcium binding protein A16)
- TM4SF18 (transmembrane 4 L six family member 18)
- RNLS (renalase, FAD dependent amine oxidase)
- PAX8 (paired box 8)
- CCDC198 (coiled-coil domain containing 198)
- PLA1A (phospholipase A1 member A)
- DDO (D-aspartate oxidase)
- APOL3 (apolipoprotein L3)
- OAS1 (2'-5'-oligoadenylate synthetase 1)
- FXYD2 (FXYD domain containing ion transport regulator 2)
- KLHDC7A (kelch domain containing 7A)
- SLC2A9 (solute carrier family 2 member 9)
- AOX1 (aldehyde oxidase 1)
- MUC1 (mucin 1, cell surface associated)
- PKHD1 (PKHD1 ciliary IPT domain containing fibrocystin/polyductin)
- GBP3 (guanylate binding protein 3)
- DENND2D (DENN domain containing 2D)
- SATB2 (SATB homeobox 2)
- S100A6 (S100 calcium binding protein A6)
- ADGRG1 (adhesion G protein-coupled receptor G1)
- MT1G (metallothionein 1G)
- UGT2A3 (UDP glucuronosyltransferase family 2 member A3)
- IL32 (interleukin 32)
- CLDN2 (claudin 2)
- IGFBP7 (insulin like growth factor binding protein 7)
- SGK2 (serum/glucocorticoid regulated kinase 2)
- CFI (complement factor I)
- ANPEP (alanyl aminopeptidase, membrane)

Gene set: Kidney Loop Of Henle Thin Descending Limb Epithelial cell - Kidney
